Gene list: PMC11050207__F4
Species: Homo sapiens
Database: Harmonizome dataset PFOCR Pathway Figure Associations 2024
Description: Significantly altered KEGG pathways in LAPST versus CPG group comparison (Pathway Figure Optical Character Recognition, )
Study: PMC11050207
Link: https://pfocr.wikipathways.org/figures/PMC11050207__F4.html
Set type: pathway
Association: protein-pathway associations extracted from figures in published literature
Measurement: association by literature curation

Genes (24):
BAD, BRCA1, DAXX, EIF4E, FAS, FLNA, GRB2, MAX, MEF2C, MEI1, MPL, MTOR, MYD88, PTEN, RAC1, RBL2, RHEB, SKI, SYK, TAB2, TNF, TRADD, TRAF2, TSC2
